# PMC10740436__F3

Organism: Homo sapiens
Source: Harmonizome dataset PFOCR Pathway Figure Associations 2024
Set type: pathway
Association: protein-pathway associations extracted from figures in published literature
Measurement: association by literature curation

Comparative Serum Proteome Profiling of Canine Benign Prostatic Hyperplasia before and after Castration (Pathway Figure Optical Character Recognition, )

Genes (11):
- AR (androgen receptor)
- BCAR1 (BCAR1 scaffold protein, Cas family member)
- CDC42 (cell division cycle 42)
- DVL1 (dishevelled segment polarity protein 1)
- EGFR (epidermal growth factor receptor)
- FRAT1 (FRAT regulator of Wnt signaling pathway 1)
- GRB2 (growth factor receptor bound protein 2)
- GSK3B (glycogen synthase kinase 3 beta)
- PIGR (polymeric immunoglobulin receptor)
- TNK2 (tyrosine kinase non receptor 2)
- UBC (ubiquitin C)

Study: PMC10740436
Link: https://pfocr.wikipathways.org/figures/PMC10740436__F3.html
